Disease: antisocial personality disorder
Species: Mus musculus
Database: Alliance of Genome Resources disease annotations
Description: A personality disorder that involves a pervasive pattern of disregard for, and violation of, the rights of others that begins in childhood or early adolescence and continues into adulthood.
Identifier: DOID:10939
Synonyms: antisocial behavior; Antisocial Behavior Following Childhood Maltreatment, Susceptibility To; Antisocial Personalities; Antisocial Personality; Antisocial Personality Disorders; asocial personality
Parent terms: is a personality disorder
Evidence codes: IEA electronic annotation; TAS traceable author statement

Associated genes (5):
- Abcb1a (ATP-binding cassette, sub-family B member 1A): implicated via orthology, IEA based on ABCB1 (Hsa)
- Abcb1b (ATP-binding cassette, sub-family B member 1B): implicated via orthology, IEA based on ABCB1 (Hsa)
- Cacng8 (calcium channel, voltage-dependent, gamma subunit 8): implicated, TAS (Cacng8<tm1Ran>) PMID:34099816
- Drd4 (dopamine receptor D4): implicated via orthology, IEA based on DRD4 (Hsa)
- Htr1b (5-hydroxytryptamine (serotonin) receptor 1B): implicated via orthology, IEA based on HTR1B (Hsa)
